RESERPINE
Homo sapiens, DGIdb

Targets (25):
- LPL (lipoprotein lipase): NCI
- ABCB1 (ATP binding cassette subfamily B member 1): DTC, PharmGKB
- NR1I2 (nuclear receptor subfamily 1 group I member 2): PharmGKB
- SLC18A1 (solute carrier family 18 member A1): inhibitor; GuideToPharmacology
- TRPV1 (transient receptor potential cation channel subfamily V member 1): NCI
- EHMT2 (euchromatic histone lysine methyltransferase 2): DTC
- HGF (hepatocyte growth factor): NCI
- GMNN (geminin DNA replication inhibitor): DTC
- KCNH2 (potassium voltage-gated channel subfamily H member 2): DTC
- LTF (lactotransferrin): NCI
- TAC1 (tachykinin precursor 1): NCI
- CYP3A4 (cytochrome P450 family 3 subfamily A member 4): NCI
- KDM4A (lysine demethylase 4A): DTC
- NT5E (5'-nucleotidase ecto): NCI
- SLC18A2 (solute carrier family 18 member A2): inhibitor; ChEMBL, GuideToPharmacology, TEND, TTD, TdgClinicalTrial
- MAPT (microtubule associated protein tau): DTC
- THPO (thrombopoietin): DTC
- PTGS2 (prostaglandin-endoperoxide synthase 2): NCI
- BAZ2B (bromodomain adjacent to zinc finger domain 2B): DTC
- CBX1 (chromobox 1): DTC
- GNRH1 (gonadotropin releasing hormone 1): NCI
- MPHOSPH8 (M-phase phosphoprotein 8): DTC
- AR (androgen receptor): DTC
- TYMS (thymidylate synthetase): NCI
- ATAD5 (ATPase family AAA domain containing 5): DTC
